retrograde transport, vesicle recycling within Golgi
Arabidopsis thaliana, Gene Ontology annotations

The retrograde movement of substances within the Golgi, mediated by COP I vesicles. Cis-Golgi vesicles are constantly moving forward through the Golgi stack by cisternal progression, eventually becoming trans-Golgi vesicles. They then selectively transport membrane and luminal proteins from the trans- to the medial-Golgi while leaving others behind in the trans-Golgi cisternae; similarly, they selectively move proteins from the medial- to the cis-Golgi.

Identifier: GO:0000301
Synonyms: retrograde (vesicle recycling within Golgi) transport
Parent terms: is a intra-Golgi vesicle-mediated transport
Aspect: biological process
Evidence codes: IBA biological aspect of ancestor

Genes annotated directly: involved in, IBA (6):
AT1G31780, GC1, GC2, AT4G01395, AT5G11980, AT1G73430
